# T-cell_acute_lymphoblastic_leukemia_cell

Organism: Homo sapiens
Source: Enrichr library Jensen TISSUES
Set type: genes or proteins expressed in a tissue or cell type
Resource: http://tissues.jensenlab.org/

Genes (13):
- TAL1 (TAL bHLH transcription factor 1, erythroid differentiation factor)
- NCOA4 (nuclear receptor coactivator 4)
- BCL11B (BCL11 transcription factor B)
- TLX1 (T cell leukemia homeobox 1)
- TG (thyroglobulin)
- NUP214 (nucleoporin 214)
- LMO1 (LIM domain only 1)
- NOTCH3 (notch receptor 3)
- LYL1 (LYL1 basic helix-loop-helix family member)
- MAML1 (mastermind like transcriptional coactivator 1)
- TRIB2 (tribbles pseudokinase 2)
- FBXW7 (F-box and WD repeat domain containing 7)
- NOTCH4 (notch receptor 4)
